Organism: Drosophila melanogaster
Source: FlyEnrichr library GO Biological Process GeneRIF Predicted zscore
Set type: genes predicted for the term from their co-expression with genes already linked to it

Genes (64):
- 18w (18 wheeler)
- Act5C (Actin 5C)
- arm (armadillo)
- bowl (brother of odd with entrails limited)
- br (broad)
- Cad99C (Cadherin 99C)
- Cap-D2 (CAP-D2 condensin subunit)
- Cbp80 (cap binding protein 80)
- Chro (Chromator)
- ci (cubitus interruptus)
- Cirl (Calcium-independent receptor for alpha-latrotoxin)
- ck (crinkled)
- CtBP (C-terminal Binding Protein)
- disp (dispatched)
- Dlish (Dachs ligand with SH3s)
- dlp (dally-like)
- ds (dachsous)
- ec (echinus)
- ed (echinoid)
- Egfr (Epidermal growth factor receptor)
- esn (espinas)
- Fas3 (Fasciclin 3)
- fj (four-jointed)
- fra (frazzled)
- ft (fat)
- fz2 (frizzled 2)
- Gli (Gliotactin)
- heph (hephaestus)
- ihog (interference hedgehog)
- Ino80 (INO80 complex subunit)
- Inx2 (Innexin 2)
- Inx3 (Innexin 3)
- jumu (jumeau)
- kkv (krotzkopf verkehrt)
- klar (klarsicht)
- kug (kugelei)
- Lam (Lamin)
- Mi-2 (Mi-2)
- mth (methuselah)
- N (Notch)
- Nrx-IV (Neurexin IV)
- PlexB (Plexin B)
- pod1 (pod1 coronin)
- Psi (P-element somatic inhibitor)
- psq (pipsqueak)
- ptc (patched)
- pzg (putzig)
- Rm62 (Rm62)
- robo2 (roundabout 2)
- rols (rolling pebbles)
- sas (stranded at second)
- sdk (sidekick)
- Ser (Serrate)
- shg (shotgun)
- sinu (sinuous)
- Src42A (Src oncogene at 42A)
- tkv (thickveins)
- Tollo (tollo)
- trn (tartan)
- uif (uninflatable)
- wg (wingless)
- Wnt5 (Wnt oncogene analog 5)
- XNP (XNP)
- zip (zipper)

Gene list: negative regulation of cell adhesion (GO:0007162)
